Organism: Homo sapiens
Source: miEAA, miRPathDB GO Biological process mature

microRNAs (1):
- hsa-miR-218-5p

microRNA set: negative chemotaxis
